Organism: Homo sapiens
Source: miEAA, miRTarBase mature

microRNAs (29):
hsa-miR-1199-5p, hsa-miR-1225-3p, hsa-miR-1233-3p, hsa-miR-1250-3p, hsa-miR-148b-3p, hsa-miR-26b-5p, hsa-miR-3074-5p, hsa-miR-3182, hsa-miR-3185, hsa-miR-32-3p, hsa-miR-3201, hsa-miR-373-3p, hsa-miR-4303, hsa-miR-4421, hsa-miR-4438, hsa-miR-4659a-3p, hsa-miR-4659b-3p, hsa-miR-4778-3p, hsa-miR-5089-5p, hsa-miR-555, hsa-miR-5699-3p, hsa-miR-6504-3p, hsa-miR-6740-3p, hsa-miR-6748-3p, hsa-miR-6751-3p,
hsa-miR-6768-5p, hsa-miR-6807-5p, hsa-miR-7151-3p, hsa-miR-7152-5p

microRNA set: CYB5R4
